negative regulation of protein secretion
Homo sapiens, Gene Ontology annotations

Any process that stops, prevents, or reduces the frequency, rate or extent of the controlled release of a protein from a cell.

Identifier: GO:0050709
Synonyms: down regulation of protein secretion; down-regulation of protein secretion; downregulation of protein secretion
Parent terms: is a regulation of protein secretion; is a negative regulation of protein transport; is a negative regulation of secretion by cell
Regulates: negatively regulates protein secretion
Child terms with annotated genes: negative regulation of insulin secretion (31); negative regulation of Wnt protein secretion (1); negative regulation of adiponectin secretion (4); negative regulation of secretion of lysosomal enzymes (1); negative regulation of renin secretion into blood stream (2); negative regulation of matrix metallopeptidase secretion (8)
Aspect: biological process
Evidence codes: IBA biological aspect of ancestor; IDA direct assay; IEA electronic annotation; IGI genetic interaction; IMP mutant phenotype; ISS sequence or structural similarity

Genes annotated directly (21):
- ADTRP (androgen dependent TFPI regulating protein): involved in, IMP (occurs in endothelial cell of vascular tree; occurs in umbilical cord; has input APOB; occurs in endothelial cell of umbilical vein; has input APOB) PMID:28341552
- APOE (apolipoprotein E): involved in, IMP (has input MAPT; occurs in embryonic cell (metazoa)) PMID:27044754
- CYP51A1 (cytochrome P450 family 51 subfamily A member 1): involved in, ISS (occurs in microglial cell; occurs in extracellular region; part of negative regulation of amyloid-beta clearance; has input IDE; part of negative regulation of protein catabolic process); IEA
- DPH3 (diphthamide biosynthesis 3): involved in, IDA PMID:14980502
- DRD2 (dopamine receptor D2): involved in, IDA PMID:16839358
- DRD3 (dopamine receptor D3): involved in, IDA PMID:16839358
- DRD4 (dopamine receptor D4): involved in, IDA PMID:16839358
- ERP29 (endoplasmic reticulum protein 29): involved in, IDA (has input MMP9) PMID:22064321
- FRMD4A (FERM domain containing 4A): involved in, IEA
- HMGCR (3-hydroxy-3-methylglutaryl-CoA reductase): involved in, ISS (occurs in microglial cell; occurs in extracellular region; part of negative regulation of amyloid-beta clearance; has input IDE; part of negative regulation of protein catabolic process); IEA
- IL12A (interleukin 12A): acts upstream of or within, IGI with IL12B (has input VEGFA; causally upstream of negative regulation of vascular endothelial growth factor signaling pathway; causally upstream of negative regulation of blood vessel endothelial cell proliferation involved in sprouting angiogenesis; occurs in endothelial cell of umbilical vein) PMID:30106099
- IL12B (interleukin 12B): acts upstream of or within, IGI with IL12A (has input VEGFA; causally upstream of negative regulation of vascular endothelial growth factor signaling pathway; causally upstream of negative regulation of blood vessel endothelial cell proliferation involved in sprouting angiogenesis; occurs in endothelial cell of umbilical vein) PMID:30106099
- INS (insulin): involved in, IDA PMID:14739855
- MIR29B1 (microRNA 29b-1): involved in, ISS
- MIR30C1 (microRNA 30c-1): acts upstream of, IDA (has input APOB) PMID:23749231
- MIR93 (microRNA 93): acts upstream of, IDA (has input VEGFA) PMID:26986724
- RHBDF1 (rhomboid 5 homolog 1): involved in, IDA PMID:21439629
- RHBDF2 (rhomboid 5 homolog 2): involved in, ISS; IEA
- RSAD2 (radical S-adenosyl methionine domain containing 2): involved in, IDA PMID:19074433
- SERGEF (secretion regulating guanine nucleotide exchange factor): involved in, IDA PMID:12459492; IBA
- SYT4 (synaptotagmin 4): involved in, IEA

Further genes annotated to more specific terms (45):
- ABCC8 (ATP binding cassette subfamily C member 8)
- ADRA2A (adrenoceptor alpha 2A)
- ADRA2C (adrenoceptor alpha 2C)
- BMP8A (bone morphogenetic protein 8a)
- CCN3 (cellular communication network factor 3)
- CD200 (CD200 molecule)
- CHGA (chromogranin A)
- EPHA5 (EPH receptor A5)
- F2R (coagulation factor II thrombin receptor)
- FAM3D (FAM3 metabolism regulating signaling molecule D)
- FOXO1 (forkhead box O1)
- GNAO1 (G protein subunit alpha o1)
- GNAZ (G protein subunit alpha z)
- HADH (hydroxyacyl-CoA dehydrogenase)
- IDH2 (isocitrate dehydrogenase (NADP(+)) 2)
- IL1B (interleukin 1 beta)
- INHBB (inhibin subunit beta B)
- IRS1 (insulin receptor substrate 1)
- JAGN1 (jagunal vesicle mediated transporter 1)
- KCNB1 (potassium voltage-gated channel subfamily B member 1)
- KCNJ11 (potassium inwardly rectifying channel subfamily J member 11)
- KLF7 (KLF transcription factor 7)
- MIDN (midnolin)
- MIR146A (microRNA 146a)
- MIR199A1 (microRNA 199a-1)
- MIR19A (microRNA 19a)
- MIR19B1 (microRNA 19b-1)
- MIR766 (microRNA 766)
- MTNR1B (melatonin receptor 1B)
- NMU (neuromedin U)
- NPFF (neuropeptide FF-amide peptide precursor)
- NR1H3 (nuclear receptor subfamily 1 group H member 3)
- OPRM1 (opioid receptor mu 1)
- PDE1C (phosphodiesterase 1C)
- PDE8B (phosphodiesterase 8B)
- PIM3 (Pim-3 proto-oncogene, serine/threonine kinase)
- PRKN (parkin RBR E3 ubiquitin protein ligase)
- PSMD9 (proteasome 26S subunit, non-ATPase 9)
- RAB11FIP1 (RAB11 family interacting protein 1)
- RAB11FIP3 (RAB11 family interacting protein 3)
- RAB11FIP5 (RAB11 family interacting protein 5)
- REST (RE1 silencing transcription factor)
- SIRT4 (sirtuin 4)
- SRRM3 (serine/arginine repetitive matrix 3)
- UCP2 (uncoupling protein 2)
